Transcription factor: NR3C1 (nuclear receptor subfamily 3 group C member 1)
Species: Homo sapiens
Database: ChEA3 tissue library, upper GI
Content: genes co-expressed with the factor in samples of this tissue

Co-expressed genes (300):
SUPT20HL1, SEPTIN12, EDA, PKDCC, RP4-800M22.1, RP11-91I11.1, OLFML1, CCNB3, TOMM22P5, SMARCE1P2, RP11-385D13.1, LRTM3, NCAPGP1, SPARC, ZCCHC24, RP1-206D15.5, TUBB4AP1, RPS7P13, CXorf65, SUMO2P16, PIP5K1P1, OR5BE1P, AC118758.1, RP11-423E7.1, RP11-509M23.1,
CTB-134H23.2, ZZZ3, RP11-151H2.3, HNRNPA1P72, AC013461.1, C1QTNF7, OSCAR, ENPEP, ENSAP2, DDR2, DNAJC21, MTND4P15, RP11-1074O12.1, AXIN2, UGDH, COL5A2, SNX13, PRL, LY75, GPATCH1, GS1-111G14.1, SGCD, GPR17, RGL1, HMGB1P4,
RP11-74E24.2, VPS13B, NPM1P33, CENPO, RPL30P4, RBM15, VEGFD, RPS4XP2, UBA52P8, PGPEP1L, COL1A2, RP3-399J4.2, FSTL1, RPL12P24, AC156455.2, EVI5, SAMD4A, RP1-22N22.1, CCDC71L, CLEC12B, MEOX1, RP11-256K7.1, RPL23AP91, KLF3P1, RAB34,
KCTD9P5, RP11-582E3.4, GTF2IRD2B, NRK, MVB12B, RP11-351E7.2, COP1P1, RPL3L, MYO5BP3, CMTM5, KDM6A, RP11-142L4.3, P2RX2, RPS27P27, JMJD6, AP000687.1, ABC7-42404400C24.1, CLBA1, RP11-463J7.3, FBN1, ATP7A, HESX1, COL14A1, ANGPTL2, RP4-566D2.1,
MMP2, HMGA1P3, PLEKHA8P1, PON2, EMBP1, CAT, AL132640.1, RP11-89K11.1, ACTG1P21, PRR18, KLHL3, RP11-950K24.2, RP11-460N11.2, RP11-567O18.1, PDLIM7, RP11-44N17.2, RP11-393I2.2, ZBTB33, SESN3, COL4A5, ZNF833P, INSC, BARX1, CEP350, COL16A1,
AC136612.1, SPIRE1, DNAJC3, NFIB, PEG10, MC2R, HEYL, RFTN2, IMMT, C8orf48, CRISPLD2, POSTN, WASF2, DRC11, KCTD12, KMT5B, SMCHD1, ROR2, RPL30P12, RPSAP53, PDGFRB, ANOS1, STYX, SEPTIN11, PDE5A,
COL12A1, FBXL9P, COL4A6, ITPR1, ZSCAN26, PGM1, SEC23A, PPP2R5C, SNTB1, SELENOS, QSER1, BICRAL, CNOT2, RPL7P50, TRPC1, GAS7, SYNCRIP, CDC42BPA, SALL1, AC111200.2, OGN, RAD54L2, EPHA3, FNDC3B, NRP2,
BPNT2, RP11-129B9.1, STAG1, OR7E29P, CYBRD1, MTCO1P53, TES, ARSI, SRSF10P1, ATAD5, DPY19L3, VCAN, GPR3, BKGD, PHF24, ZNF784, RP11-475E11.9, LARS1, CALD1, C6orf89, HEPH, NLGN4X, FAM74A4, NKTR, RPL19P21,
SCARB2, SACS, COL5A1, STT3B, RP11-546B8.5, PRF1, COL3A1, OXA1L, KLF12, PYCR1, EEF1B2P6, MEST, RP11-777B9.4, GNG12, TWSG1, TBC1D5, FLT1, FBXO24, FAT4, FDPSP8, GLI4, IGFN1, HMGXB4, EMP3, HHIPL1,
PPP1R1C, NFIA, AC011530.4, RP11-449H3.3, SSX13P, EFCAB13, RP11-756P10.3, EPB41L2, ITGB1, CADPS2, MTRF1, TRIM35, PCDHB9, AC013267.1, RPS24P13, DCAF4L2, SMARCA2, AC073551.1, RP4-800G7.2, FAM3C2P, GPSM3, TRIM32, RP5-1021I20.4, MYL5, IFIT2,
LATS1, FKTN, AC010412.1, AC022405.1, NEMP1, PTPRZ1, TOB2, ZCWPW1, EIF1AX, THAP12, AXIN1, PCDH7, FKBP14, GLI3, ARSB, NDUFAF8, LRRTM3, RPL17P26, WNT5A, SLC49A3, RPL29, CCDC8, PALM, MRPS28, FBXO16,
BRAFP1, LOC102724560, ZNF292, ARHGAP5, FBN2, BMP1, PAGR1, RPS29P6, PBXIP1, PI15, SWI5, LTBP4, RPL23AP83, RPL12P14, ZFHX4, SMOX, TMC1, RPL36AP48, TEK, CLEC14A, PTDSS2, RP11-1109M24.13, COL27A1, SPON2, SLC13A3
